Organism: Mus musculus
Source: CellMarker 2.0
Tissue: Liver
Condition: normal

Marker genes (19):
- Adgre1 (adhesion G protein-coupled receptor E1): reported as Emr1, F4/80; experiment (PMID 32342533, 32591434, 33531375, 33771984, 34565478)
- Apoe (apolipoprotein E): experiment (PMID 34900395)
- C1qa (complement component 1, q subcomponent, alpha polypeptide): experiment (PMID 34565478)
- C1qb (complement component 1, q subcomponent, beta polypeptide): experiment (PMID 34900395)
- Ccnb2 (cyclin B2): experiment (PMID 35276271)
- Cd68 (CD68 antigen): experiment (PMID 34565478)
- Clec4f (C-type lectin domain family 4, member f): experiment (PMID 34900395)
- Csf1r (colony stimulating factor 1 receptor): experiment (PMID 34900395, 35276271)
- Ctss (cathepsin S): experiment (PMID 34900395)
- Gata6 (GATA binding protein 6): experiment (PMID 34001904)
- Ifitm2 (interferon induced transmembrane protein 2): experiment (PMID 35276271)
- Itgam (integrin alpha M): experiment (PMID 32591434)
- Lyz2 (lysozyme 2): experiment (PMID 34900395)
- Ptprc (protein tyrosine phosphatase receptor type C): experiment (PMID 32591434, 34001904)
- Sdc3 (syndecan 3): experiment (PMID 35276271)
- Stmn1 (stathmin 1): experiment (PMID 35276271)
- Top2a (topoisomerase (DNA) II alpha): experiment (PMID 35276271)
- Ube2c (ubiquitin-conjugating enzyme E2C): experiment (PMID 35276271)
- Wfdc17 (WAP four-disulfide core domain 17): experiment (PMID 35276271)

Cell type: Macrophage, Liver
Cell Ontology: CL:0000235
Papers: Growth Hormone Stops Excessive Inflammation After Partial Hepatectomy, Allowing Liver Regeneration and Survival Through Induction of H2-Bl/HLA-G. Hepatology (Baltimore, Md.) 2020 (PMID 32342533) | Loss of hepatic Mboat7 leads to liver fibrosis. Gut 2020 (PMID 32591434) | Fragmentation of Small-Cell Lung Cancer Regulatory States in Heterotypic Microenvironments. Cancer research 2021 (PMID 33531375) | Ceramides and sphingosine-1-phosphate mediate the distinct effects of M1/M2-macrophage infusion on liver recovery after hepatectomy. Cell death & disease 2021 (PMID 33771984) | Genetic fate-mapping reveals surface accumulation but not deep organ invasion of pleural and peritoneal cavity Macrophagefollowing injury. Nature communications 2021 (PMID 34001904) | Therapeutic HNF4A mRNA attenuates liver fibrosis in a preclinical model. Journal of hepatology 2021 (PMID 34453962) | Synthesized HMGB1 peptide attenuates liver inflammation and suppresses fibrosis in mice. Inflammation and regeneration 2021 (PMID 34565478) | Dissecting the single-cell transcriptomeunderlying chronic liver injury. Molecular therapy. Nucleic acids 2021 (PMID 34900395)
